L-arginine transmembrane export from vacuole
Saccharomyces cerevisiae S288C, Gene Ontology annotations

The directed movement of L-arginine out of the vacuole, across the vacuolar membrane.

Identifier: GO:1990818
Parent terms: is a amino acid transmembrane export from vacuole; is a L-arginine transmembrane transport
Aspect: biological process
Evidence codes: IMP mutant phenotype

Genes annotated directly (1):
- YPQ2 (Ypq2p): acts upstream of or within, IMP PMID:42114997
